Organism: Caenorhabditis elegans
Source: Gene Ontology annotations
Aspect: molecular function
Evidence codes: IBA biological aspect of ancestor; IEA electronic annotation

Genes annotated directly (1):
- pigl-1: enables, IEA; IBA

GO term: N-acetylglucosaminylphosphatidylinositol deacetylase activity
Catalysis of the reaction: N-acetyl-D-glucosaminylphosphatidylinositol + H2O = D-glucosaminylphosphatidylinositol + acetate. This reaction is the second step of the biosynthesis of glycosylphosphatidylinositol (GPI), used to anchor various eukaryotic proteins to the cell-surface membrane.
Identifier: GO:0000225
Parent terms: is a hydrolase activity, acting on carbon-nitrogen (but not peptide) bonds, in linear amides; is a deacetylase activity
